Factor: Hand2 (heart and neural crest derivatives expressed 2)
Organism: Mus musculus
Source: ChIP-Atlas target genes
Method: ChIP-seq peaks within 1 kb of the transcription start site, averaged over public experiments; at most 1,000 genes are listed

Genes ranked by mean peak score (1000):
Cibar2, Osbp, Specc1, Nck2, Camk2a, Nop14, Grk4, Cirbp, Grid2ip, Flywch1, Hand2, Gng8, Popdc2, Bcat1, Riiad1, Runx1t1, Schip1, Tnni1, Aars2, Plpp1, Adcy7, Klf15, Klhdc8b, Ccdc71, Trafd1,
Mcub, Nuak1, Tecpr2, Cinp, Sdhaf4, Mnt, Ccdc141, Stk38, Arid1a, Arhgef40, Rarres2, Spata24, Rusc2, Uros, Bccip, Tshz3, Rhoc, Zfp446, Ednrb, Lrrc39, Acad12, Tbc1d23, Ost4, Pias3, Ttc32,
Radil, Mdk, Poc5, Zfp788, Ppp1r3e, Kmt2a, Frem3, Prickle3, Smn1, Pdlim3, Rapgef4, 2610318N02Rik, Zdhhc17, Sgf29, Zmym6, Vkorc1l1, Scyl1, Zfp638, Rpusd2, Cdr2l, Cmss1, Fgd4, Gramd1b, Cacna1c, Drc11,
Cd24a, Ptn, Lect2, Mgat4a, Eef1g, Lrrc17, Xrcc6, Desi1, Carhsp1, Gna15, Tars1, Pgf, Efnb3, Sun2, Acot11, Nkx2-3, Sumf2, Ubtd1, Mms19, Zfp959, Olfml3, Klhdc10, Rcan1, Hpcal4, Vps28,
Dsc2, Speg, Tsc1, Ltbp4, Zfp119a, Wdr41, Gm7244, Sp4, Dctn4, Tcf3, Trim55, Ift88, Gpr132, Gls, Echdc3, Lig4, Gosr2, Abca4, Id1, Dok4, Man2c1, Harbi1, Atg13, Rad51ap1, Ferry3,
Ift56, Tmc6, Brpf1, Wdr47, Atrnl1, Lzts1, S100a3, M6pr, Pcm1, Smc2, Sfrp5, Ano3, Cacnb2, Cfap126, Itpr2, Krtap5-1, Rexo4, Ufl1, Rps3a1, Mov10, Cenpu, Asmt, Retsat, Elmod3, Ccni,
2010109A12Rik, Sh2b3, Sh3bgr, Hspb7, Tubd1, Rps6kb1, Timm22, Taf5, Ccdc136, Zfp119b, Zranb3, R3hdm1, Egf, Rps29, Gfus, Gm4925, Arl1, Ldaf1, Pate1, Tjp2, Kazn, Anxa9, Abhd13, Mief1, Tmbim1,
Hspa14, Cdnf, Abra, Cmtr2, Ppm1l, Ankrd40, Hagh, Fahd1, Zkscan3, Rfc3, Oxr1, Exosc5, Bckdha, Nr6a1, Uba5, Acad11, Rps27l, Dnajb5, Calhm2, Cobll1, Mcc, Ntf5, Cyth1, Slc1a4, Shroom3,
Ttc8, Kat5, Ints10, Gm10033, Colq, Rcn3, Paqr6, Nlgn2, Atxn7l3b, Igfbp1, Fem1al, Tmem119, Itgb3bp, Efcab7, Sesn1, Inf2, Adam19, Gtpbp8, Slc10a6, Rps26, Cyp51, Cmklr1, Pes1, Rpl27, Gpx1,
Fam13a, Mylk3, Ift38, Alcam, 1700037C18Rik, Adcyap1r1, Akr1c20, Rarg, Nsg2, Kpna2, Ces1a, Naa25, Gtf3c5, Setd1a, Nuf2, Pgrmc2, Rnf14, Hspa1l, Hspa1a, Armc8, Arhgap28, Vps37b, Slc5a6, Atraid, Adnp,
Ppp4r3b, Nol7, Lrr1, Htra2, Nme7, Blzf1, Pih1d2, Nkapd1, Itga5, Tnnt2, Tinf2, Polr3f, Dzank1, Usp44, Rab18, Sash1, Wdr75, Plcd1, E4f1, Ndufb3, Hycc2, Arhgef3, Oxnad1, Myadm, Dph3,
Dpp9, Rab3il1, Ostc, Cmc2, Cenpn, Rbm25, Zfp512b, Uchl3, Cyp27a1, Cops4, Cwc22, Phf14, Coxfa4, Calm2, Akt2, Ints14, Spring1, Rnft2, Hjurp, A730008H23Rik, Slbp, Pla2g6, Anks3, Dnaaf8, Atg4c,
Psip1, Gm13285, Zfp142, Bcs1l, Tbck, Raver1, Hyal2, Atf7, Aimp1, Sft2d1, Dlc1, Kbtbd3, Cep120, Aasdhppt, Fzd10, Cep192, Usf1, Taf1a, Lnx1, Stox2, Dennd6b, Thbs1, Nup85, Sec61b, Alg2,
Sspn, Gne, Amdhd2, Msantd1, Mtbp, Mrpl13, Lrpprc, Chid1, Asprv1, Smc3, Bzw1, Asb7, Kifap3, Hykk, Stard4, Mapkapk5, Or5c1, Pde12, Kcnab1, Prrx1, Dact1, Sirt2, Ptdss2, Nfkbib, Eif2b2,
Cdiptos, Cdipt, Atp6v0e, Atg12, Ap3s1, Med28, Mrpl11, Tm9sf1, Csrp2, Carmil1, Mrpl55, Zfp41, Tex2, Col9a1, Syne1, Sh3tc2, Supv3l1, Pkd2l2, Nwd1, Atg16l2, Mtg1, Sfswap, Psmg2, Cep76, Gtf2h4,
Alkbh3, Atg16l1, Vdac2, Pafah2, Zfp408, Ttll7, Klhl42, Srr, Smg6, Tmem42, Rita1, Ddx54, Trim36, Rasgef1a, Wwox, Kdm5c, Borcs7, H4c9, Cyp20a1, Cmpk1, Ccdc117, Slc35b1, Sema4b, Nme6, Ndufs1,
Eef1b2, Clcn4, Tm9sf4, Rttn, Hmgxb4, Fam227b, Dtwd1, Ctf1, Septin7, Sorbs3, Rnpep, Krtap5-20, Zpbp, Abhd18, Uqcrh, Lrrc41, Mchr1, Fam178b, Pde1a, Kptn, Csgalnact2, Dera, Rnft1, Zc2hc1c, Ephb2,
Dph6, Ccdc85c, Acyp1, Coq8b, Riok2, Mlst8, Gpr155, Lyn, Supt7l, Slc4a1ap, Dynlt2b, Ccng2, Zdhhc24, Actn3, Kxd1, Slc12a4, Pdpk1, Rsad1, Atg101, Apeh, Tcp11l2, Pierce2, Ccpg1, Rab34, Rab28,
Mtmr9, Zfat, Sfxn3, Rwdd1, Ap5s1, Ap1g1, 9330159F19Rik, Gm536, Sertad4, Rfc4, Wbp1l, Cacng2, Ndufb1, Cpsf2, Map7d1, Zfp607b, Nudcd3, Ndc1, Katnb1, Chd8, Fbxo8, Cep44, Snrnp35, Mcm7, Ap4m1,
Ap1ar, Zcchc4, Cab39l, Pigv, Dgat2, Ddx20, Eps15, Nrde2, Gosr1, Ttc39a, Slc17a4, Gpr19, Nudt5, Cdc123, Nucks1, St3gal1, Neu3, Raet1e, Raet1a, Cbr4, Zdhhc6, Wdr7, Vti1a, Rep15, Prkci,
Akr1b1, Pknox1, Kmt2b, Antxr1, Xxylt1, Chst14, Taf6, Cnpy4, Selenow, Mlip, Ppp1r37, Pole3, 4933430I17Rik, Sart3, Prorsd1, Iscu, Txn1, Nme1, Mbd6, Gpr25, Impdh2, Gtpbp1, Zfp661, Mrps5, Smarce1,
Zfp511, Tubgcp2, Smg7, Krt80, Mtf2, Fam168a, Proser3, Pkia, Hspb6, Adm, Tube1, H3c6, Fam229b, Zyx, Srxn1, Lsg1, Chd1l, Slc46a3, Ranbp2, H1f0, Zfp937, Ss18, Ogdh, Vps52, Rps18,
Unc5c, Pigo, 3425401B19Rik, Tyw5, Thnsl1, Psmd3, Maip1, Enkur, Cenps, Vamp9, Rab5c, Kctd9, Cdca2, Svep1, Phactr4, Rhbdd3, Polr3g, Mblac2, Gm13290, Gm13289, Ewsr1, Ddx18, Wtap, Psmg4, Mrpl34,
Abhd8, Polr2j, Fam180a, Dexi, Tnpo3, Slc35e2, Psmc3, Mib1, Med23, Dtwd2, Dnaaf10, Pno1, Plac8l1, Mdh1b, Fastkd2, Psph, Plekhh3, Cct6a, BC005537, Ap1m1, Ntaq1, Uqcrfs1, Mrps22, Ccdc134, Ddx49,
Cope, Armh3, Rpl10a, Myl12a, Elp5, Ctdnep1, Ndst2, Mcph1, Kdm3a, Hps3, Gm6650, Ammecr1l, Zfp433, Telo2, Rnase10, Ndufs7, Gm32687, Agt, Pemt, Cnot10, Scyl3, Trip12, Fbxo36, Adk, Phactr2,
Scp2, Zc3h3, Slc35b4, Rpia, Eftud2, Dnaaf19, Sgcg, Rpl21, Ppp2r3a, Nsfl1c, Slc25a51, Rap2a, Smim13, Tial1, BC052040, Setd2, Ehd3, Tab1, Stam, Tst, Tchp, Snrnp27, Mpst, Fzd7, Pcdh17,
Cltc, Chmp6, Chgb, Mrps28, Mrpl20, Epb41l3, Stk32c, Mrgpre, Lrrc27, Septin11, Zfp219, Fbxo30, Anapc7, Ric8b, Ipo13, Afg1l, Snai2, Phf20, Kdm4a, Rasgrp3, Flad1, Fitm2, Csf1, Vps51, Nol8,
Frat1, Fam53c, Dzip3, Cip2a, Cenpp, Hes6, Adsl, Rsph3a, Zfp189, Mrpl50, Eif3b, Psme3, Mmachc, Mettl1, Luzp1, Hspe1, Hspd1, Eef1akmt3, Ccdc163, Skp1, Rpn2, Mroh8, Trappc2b, Ints1, Hbp1,
Acadsb, Zmynd12, Zbtb45, Tmem242, Tfpt, Tbc1d14, Rtn4rl1, Rrp9, Prpf31, Ppcs, Polr3b, Parp3, Abcf2, Pak1ip1, Mfsd8, Gnai2, Zeb2, Adck1, Wtip, Heatr3, Bag6, Skp2, Nktr, Lmbrd2, Dnajc16,
Cul2, Suclg1, Rsph3b, Ociad1, Nudt16l1, Cox7a2l, Suds3, Map1lc3b, Mrpl48, Chrac1, Mapre2, Cenpa, Syvn1, Heatr5a, Nubp1, Mrto4, Emc1, Cdk1, Oasl1, Ubac2, Atosa, Rnd3, Map3k10, Mrpl27, Eme1,
Hdac4, Alyref2, Pde4b, Topors, Tzmp1, Rps27a, Clhc1, Rcn2, Trrap, Tpk1, Hk1, Fam227a, Commd4, Cby1, Trim63, Snn, Nenf, Dnajc1, Optn, Nvl, H4c18, Camsap2, Ptcd3, Polr1a, Zfp619,
Rps23, Mff, Brox, Aida, Rpp40, Kpna4, Eif1ad, Banf1, Rnf185, Atp5mg, Mrpl21, Ighmbp2, Arg1, Uqcc6, Ufc1, Taf9, Sfi1, Rad17, Mrpl44, Art3, Ak6, Skap1, Alg1, Ssbp2, Tjp3,
Cgrrf1, Cds2, Tmem68, Tgs1, Ctu1, Ufm1, Pwwp2a, Phf5a, Mib2, Aco2, Serpina3i, Gpatch8, Adi1, Usp36, Rnasek, Rmnd5b, Thap12, Sec11a, Proser1, Nhlrc3, Anapc15, Asb2, Ahi1, Bbs5, Ankrd13c,
Thada, Mrpl30, Mitd1, Kif16b, Ddx5, Washc1, Rnf138, Grn, Vamp1, Pts, Daam1, Cdk5rap2, Txn2, Srd5a3, Fgfr3, Vps33a, Zfp101, Shpk, Ogfod2, Eef1akmt2, Ctns, Tmem147, Slc25a32, Ice1, Dnajb4,
Dcaf13, Hspa9, Chchd5, Trmt10c, Cdv3, Abhd10, Rexo1, Crls1, Vangl2, Pcx, Ado, 2410002F23Rik, Mrps18c, Helq, Frat2, Zfp113, Ppil3, Nif3l1, Idnk, Ttc14, Tspan18, Pgap3, Arhgef19, Tnpo1, Psmd8,
Spata13, Ppil2, Myorg, Trdmt1, Slc39a13, Myo5a, Dpp3, Ss18l1, Psma7, Nufip1, Jrk, Hacl2, Ift52, Gpalpp1, Gm13287, Ccdc9, Angptl2, Ablim1, Srpk2, Lrp6, Gorasp2, Tigd5, Hspa1b, Hmgn2, Eef1d,
Polr1f, Tarbp2, Rps10, Nopchap1, Timm9, Tfb1m, Larp4, 2700049A03Rik, Zfp560, Rmdn2, Nop16, Higd2a, Fbxo33, Ap3s2, Tmem260, Nup205, Napepld, Mnat1, Heatr6, Dgkh, Ubb, Tsnax, Ccdc63, Atad2, Tent4b,
Pif1, Ctnna3, Tada3, Slc16a13, Med18, Fbxl7, Aspscr1, Arpc4, Lonp2, Dhx8, Ddost, Stx11, Nudt15, Nprl2, Map2k2, Cyb561d2, Trip4, Tomm70a, Spg21, Snrnp200, Smarcad1, Ptdss1, Otud3, Oplah, Mterf3,
1810024B03Rik, Zfp719, Gjd4, Srd5a1, Rtn3, Nsun2, Dcdc2c, Dcaf15, Ccdc88a, Adgrl1, Zfp54, Lsm6, Aldh3b1, Uggt1, Ptcd2, Mrps27, Fgf23, Cdca7, Adipor2, Vars1, Rnpc3, Pdap1, Katnal1, D17H6S56E-5, Cdk20,
Bud31, Ptk7, H4c14, Tef, Lmna, Gm13279, Gm13278, Tsc2, Plekhh1, Nthl1, Mef2a, Hps1, Faap20, Hemk2, Fdxr, Usp5, Mettl25, Dohh, Cdca3, Ccdc59, Rccd1, Kdm5a, Clptm1l, Plcl1, Ipo8
